Organism: Homo sapiens
Source: Enrichr library PanglaoDB Augmented 2021
Set type: marker genes of a cell type
Resource: https://panglaodb.se/

Genes (106):
SCG5, RAB3A, INS, SPTBN4, KCNIP1, VWA1, GALNT18, GPR148, INPP5J, ENTREP2, LRP2, SLC22A8, CDK5R2, SLC7A8, TTBK1, DLL4, PPY, ABCC8, HEYL, DNAJB5, NTRK2, UCHL1, BCAR1, OGDHL, FOXP4,
SH3GL2, SLC22A6, NPNT, CAMSAP3, ARNT2, SLC8A2, STARD13, SYN1, CASR, NPR1, CEP170B, SPRED2, NOL4, PTH, WFS1, FGFR1, SST, UMOD, LGI2, VDR, CPE, KIRREL2, REG3G, KCNK16, SYNDIG1L,
KIF12, HSD17B14, TMEM174, APP, NPHS2, SYT7, SLC6A18, ATN1, CTNND2, BHLHE22, GEM, ITGA7, CFC1, SCAMP5, RFX6, KL, USP2, MAGEL2, MUC1, PAX2, CYP27B1, LINGO1, CYS1, GLIS3, SLC22A12,
EPB41L1, GLIS2, ARHGEF17, TAC1, TRPC7, DUSP15, AQP2, INSM1, PDZRN3, PCP4, TMEM151A, KIF1A, CRMP1, FAM222A, EPHA8, ZFHX2, SEZ6L2, CRYBA2, SOWAHA, CAMK1G, TMEM198, NPAS4, CD276, ANK2, CLCNKA,
PCGF2, VEGFA, PRR36, SPP1, WWC1, GPC4

Set: Parathyroid Chief Cells
